Ganglioside GT3 (d18:1/24:1(15Z))
Homo sapiens, Harmonizome dataset HMDB Metabolites of Enzymes

Link: http://www.hmdb.ca/metabolites/HMDB12078
Set type: metabolite
Association: protein-metabolite associations by manual literature curation
Measurement: association by literature curation

Genes (39):
- B3GALT5 (beta-1,3-galactosyltransferase 5)
- B3GNT5 (UDP-GlcNAc:betaGal beta-1,3-N-acetylglucosaminyltransferase 5)
- CD1A (CD1a molecule)
- CD1B (CD1b molecule)
- CD1C (CD1c molecule)
- CD1D (CD1d molecule)
- CD1E (CD1e molecule)
- CPTP (ceramide-1-phosphate transfer protein)
- GBA2 (glucosylceramidase beta 2)
- GBGT1 (globoside alpha-1,3-N-acetylgalactosaminyltransferase 1 (FORS blood group))
- GLTP (glycolipid transfer protein)
- GLTPD2 (glycolipid transfer protein domain containing 2)
- GM2A (ganglioside GM2 activator)
- GPAA1 (glycosylphosphatidylinositol anchor attachment 1)
- LBP (lipopolysaccharide binding protein)
- NPC2 (NPC intracellular cholesterol transporter 2)
- PIGA (phosphatidylinositol glycan anchor biosynthesis class A)
- PIGB (phosphatidylinositol glycan anchor biosynthesis class B)
- PIGC (phosphatidylinositol glycan anchor biosynthesis class C)
- PIGF (phosphatidylinositol glycan anchor biosynthesis class F)
- PIGG (phosphatidylinositol glycan anchor biosynthesis class G (EMM blood group))
- PIGH (phosphatidylinositol glycan anchor biosynthesis class H)
- PIGK (phosphatidylinositol glycan anchor biosynthesis class K)
- PIGL (phosphatidylinositol glycan anchor biosynthesis class L)
- PIGM (phosphatidylinositol glycan anchor biosynthesis class M)
- PIGN (phosphatidylinositol glycan anchor biosynthesis class N)
- PIGO (phosphatidylinositol glycan anchor biosynthesis class O)
- PIGP (phosphatidylinositol glycan anchor biosynthesis class P)
- PIGQ (phosphatidylinositol glycan anchor biosynthesis class Q)
- PIGS (phosphatidylinositol glycan anchor biosynthesis class S)
- PIGT (phosphatidylinositol glycan anchor biosynthesis class T)
- PIGU (phosphatidylinositol glycan anchor biosynthesis class U)
- PIGV (phosphatidylinositol glycan anchor biosynthesis class V)
- PIGW (phosphatidylinositol glycan anchor biosynthesis class W)
- PIGX (phosphatidylinositol glycan anchor biosynthesis class X)
- PIGY (phosphatidylinositol glycan anchor biosynthesis class Y)
- PIGZ (phosphatidylinositol glycan anchor biosynthesis class Z (Gwada blood group))
- PLEKHA8 (pleckstrin homology domain containing A8)
- PLEKHA8P1 (pleckstrin homology domain containing A8 pseudogene 1)
